Organism: Homo sapiens
Source: Harmonizome dataset Pathway Commons Protein-Protein Interactions
Set type: interacting protein
Association: protein-protein associations from low-throughput or high-throughput protein-protein interaction data
Measurement: association by data aggregation

Genes (18):
- TIPIN (TIMELESS interacting protein)
- TCEAL2 (transcription elongation factor A like 2)
- TCEAL4 (transcription elongation factor A like 4)
- UHRF1 (ubiquitin like with PHD and ring finger domains 1)
- ELAVL1 (ELAV like RNA binding protein 1)
- FEM1C (fem-1 homolog C)
- ELOC (elongin C)
- UBC (ubiquitin C)
- PTGER4 (prostaglandin E receptor 4)
- USP11 (ubiquitin specific peptidase 11)
- KDM3A (lysine demethylase 3A)
- CUL2 (cullin 2)
- HNF4A (hepatocyte nuclear factor 4 alpha)
- TCEAL1 (transcription elongation factor A like 1)
- GMPS (guanosine monophosphate synthase)
- PDCD5 (programmed cell death 5)
- PPM1F (protein phosphatase, Mg2+/Mn2+ dependent 1F)
- USP7 (ubiquitin specific peptidase 7)

Gene list: FEM1A
fem-1 homolog a (C. elegans).  (NCBI Entrez Gene Database, 55527)
Link: http://www.ncbi.nlm.nih.gov/gene/55527
